Gene set: ZNF772 human tf ARCHS4 coexpression
Species: Homo sapiens
Database: Enrichr library ARCHS4 TFs Coexp
Set type: genes whose expression correlates most with the named gene across public RNA-seq samples
Resource: http://amp.pharm.mssm.edu/archs4

Genes (299):
ABCB9, ABHD17AP5, ABRAXAS1, AC008565.1, AC026369.1, AC069542.1, AC073065.3, AC156455.2, ACBD7, ADAM5, ADAMTSL3, AFG2A, AGO3, AL365202.1, ALG14, AMHR2, AMN1, ANKRD36, ANKS3, AP006285.1, AP006285.2, AP4S1, ARHGAP28, ASB3, ASTN2,
ATAT1, ATP8A2, ATXN2, B3GALT2, BEND5, BEX1, BTF3L4, C2orf92, C4orf36, CACNG8, CAP2P1, CATSPERB, CBX1P3, CCDC28A-AS1, CCDC9B, CCNJ, CD200, CENPVL1, CEP170, CES5A, CFAP20, CFAP299, CFAP96, CFAP97D1, CHRNB4,
CLIP1, CLUL1, COPS2, CRK, CRMP1, CRPPA, CSDC2, CSRNP3, CTB-134H23.3, CTB-50E14.5, CTC-281F24.3, CTD-2026D20.3, CYP2R1, CYSLTR1, DCAF8L2, DCDC1, DHH, DIO3, DRC8, DUX4L9, DYNC2LI1, DZIP3, E2F3P2, EFCAB3, EFCAB5,
EFCAB6, ENPP7P1, EP400P1, ERG, EXOC1, FADS6, FAM221A, FAM228B, FAXC, FBN3, FBXO47, FBXW12, FGF11, FGF14, FLACC1, FOXL2NB, FSIP2, FUT1, FZD3, GATM, GLIPR1L2, GLYATL1B, GNG2, GNG4, GPR137C,
GRAMD4P3, GSTA4, GTF2IP11, GTF2IP7, GYG2P1, HCAR1, HOMER1, HTN1, INA, INPP5B, IP6K3, JAM2, KARS1, KBTBD6, KCNB1, KIAA0232, KIR3DX1, KLF7, KLHL20, KLHL7, KPNA5, KRABD5, KRT18P63, LIN7C, LINC02210,
LRRC2, LRRC74BNL, MAB21L3, MAGEB10, MAGED1, MAGED4B, MAP2, MAS1, MBD5, MCF2L2, MDS2, MED17, MED7, METTL2B, MLLT11, MORN4, MTCL3, NDUFA5P3, NEDD4, NOL4, NONOP2, NOVA1, NRK, NUAK1, NUDCD2,
OLA1P3, OR52N4, PACRG, PACRGL, PAK3, PARP11, PCDHB2, PGM5P2, PKD1L2, PKIA, PMPCB, PNMA8A, PPIP5K2, PRKD1, PTGES3L, PXYLP1, RAB28P1, RAB33B, RAD54L2, RASA1, RC3H1, RCN2, REEP1, RFXAP, RIMKLB,
RNF170, RNF217, RNFT2, RO60, RP1-206D15.5, RP1-217P22.2, RP1-27O5.3, RP11-1016B18.1, RP11-141O19.1, RP11-153M7.3, RP11-23J9.6, RP11-290L1.4, RP11-307A17.2, RP11-315D13.1, RP11-364B14.3, RP11-382A20.3, RP11-446H18.1, RP11-486G15.1, RP11-526A4.1, RP11-551L14.4, RP11-586D19.1, RP11-646I6.3, RP11-680L20.1, RP5-1000K24.2, RPL6P21,
RSBN1L, SACK1F, SANBR, SAR1B, SCAI, SENP7, SERF1A, SESN1, SETDB2, SHPRH, SLC14A2, SLC16A14, SLC30A2, SOBP, SOX6, SPECC1L, SPINK9, SPRYD7, SRGAP1, SRGAP3, SSBP2, SSTR2, ST8SIA2, STKLD1, STMND1,
TBC1D14, TBC1D32, TCAF2, TCTN2, THAP2, THAP6, TIGD2, TLL2, TMEM169, TMEM41A, TNFSF4, TPT1P1, TRIM50, TRIM73, TRIM74, TRO, TUBA1A, TUBB2A, TUBB2B, TUT4, UGGT2, USP47, WDR73, WTIP, XPNPEP3,
YWHAQP5, ZBTB8A, ZBTB8B, ZDHHC21, ZDHHC4, ZFP14, ZFP82, ZKSCAN1, ZKSCAN3, ZNF100, ZNF124, ZNF138, ZNF157, ZNF160, ZNF253, ZNF260, ZNF280D, ZNF283, ZNF286A, ZNF292, ZNF334, ZNF382, ZNF396, ZNF397, ZNF470,
ZNF529, ZNF556, ZNF558, ZNF559-ZNF177, ZNF568, ZNF583, ZNF585A, ZNF665, ZNF667, ZNF674, ZNF70, ZNF708, ZNF713, ZNF714, ZNF716, ZNF726, ZNF793, ZNF8, ZNF850, ZNF90P3, ZNF91, ZNF99, ZSCAN12, ZXDC
